Gene set: M140325
Species: Homo sapiens
Database: Harmonizome dataset DepMap CRISPR Gene Dependency
Description: Melanoma cell line (Cancer Dependency Map)
Link: https://depmap.org/portal/cell_line/ACH-002511
Set type: cell line
Association: gene-cell line associations by sensitivity of cell line to gene knockdown
Measurement: relative cell proliferation

Genes (396):
EEPD1 MATCAP2 RNF13 FZD4 AGAP3 CHST12 IQCE AMZ1 TMEM221 LFNG IL22 PRSS23 TTYH3 KHDC1L SNX8 ELFN1 KHDC1 ETFBKMT AMN1 INSL3 DTNBP1 GAL NAV3 JARID2 GPR87
ERICH6 GMPR SLC35E3 P2RY14 PFN2 CPM KRT19 FRMD8 COL23A1 AMPH TM4SF4 NXNL1 BICD1 NUDT1 H3-5 DPY19L1 MYEOV OR13C5 CTDSP2 SERP1 ATXN7L3B SEC23A LRP5 SLC27A1 ITGB3
ATXN1 RASAL1 GAST ELMO1 SLX4IP TAB2 MVB12A EIF2A ARHGAP26 MEF2B SLC25A45 TRIM29 ANO8 BCL10 CARD10 CDH13 EPHB4 CFAP144 PLXNA4 CHST1 CMTM7 ZNF212 LTBP3 FAM89B DHRS9
FAM184A MNMIP1 CRHR1 ZNF611 FCHO1 TM4SF5 TM4SF18 MTUS2 PICK1 KCNK7 ARHGAP4 TSPAN31 BST2 ANGPT1 PRDX1 CYTH3 AOC3 TCF24 MALT1 TESMIN AVIL DIRAS1 SELENOT SAXO6 SIPA1
CEP63 PCDHA7 MYO16 NPTX2 DNASE1L3 IKBKG SMARCAL1 CPQ CAPN1 C15orf61 DPPA5 TMUB1 SLC8A3 C1QL3 AGAP2 TIGD3 EHBP1L1 RAB19 FA2H EEF1AKMT3 PAQR4 STOML3 ARMC6 CYP27B1 TCF23
S100A11 ALDH2 EPN3 ZNF398 NPY2R KRTAP1-1 DYNC2I1 IVL TMEM63A OR13C9 CIMIP4 PRKN POU6F2 ANKRD37 ZNF367 ANKS1A GPR171 FGF17 SLC30A7 PTGDR2 CCL3 FAM149B1 RESF1 TMEM144 SOX10
PDIA3 METTL4 ADAMTS17 NPSR1 GLUD2 ANKRD61 FAM171A1 CDC42EP2 EDN3 NICN1 GALR3 KNCN KRTAP12-2 CPVL NIBAN3 RTL8A MAP3K7 ZG16B CDRT15L2 VEZF1 OR10G9 AMBRA1 TMEM145 UNC80 CAPN7
LAMP2 ALG10 FNDC9 SIDT1 GGA1 RLF MARCHF9 KRT40 TFG SPATA6 BORCS8 MAPK1 OTOP3 TMEM129 FAM184B RNF31 HERPUD2 DENND6A MFNG BEST2 KRT14 TNRC18 MID1 ZNF20 KRTAP1-5
PDGFRA FBXO34 EPO DBX2 GAL3ST3 RBM18 ACE2 PSEN2 KCNMB3 ELAVL1 TRAPPC2L H1-0 OR2A25 ZNF286A TLK1 EDF1 MAGEB2 ASB14 THBS1 ARMCX4 ZNF746 CST6 PCDHA1 CKMT2 KYAT3
HSF5 LEFTY2 MCAM LIF CAB39 TUBB6 PELI3 SAFB2 TSFM IFNB1 DRAM1 PSKH2 KRTAP29-1 CHAD ROBO4 TMEM184B MAP3K11 AHR AP5Z1 DIPK1C CAPN6 TMEM88 GPR152 ANKLE1 IER3IP1
ESYT2 ZFAND2A MAGED2 COL22A1 IGFBP2 FRZB ZNRD2 SIGLEC5 OR8D4 LYSMD4 PANX3 SACS SLC41A2 POTEE GPR146 TRPV5 MYL4 BLID RASSF5 RBP2 OR1F1 LMCD1 TSC22D1 ZEB2 NKD1
C22orf23 PSMF1 TRO HRH2 DNAI3 SLC66A2 NLK ASB15 TLCD5 C3orf38 TMEM74 LMAN1 VKORC1 STAU2 SPIRE2 SLC29A4 SMIM7 CCL20 LILRA4 PCNX3 EMC8 SLC36A3 CAVIN1 UBB GPX3
STX19 KRTAP4-5 GHRL FAM110A TAB3 FLRT2 RUBCN GUCA1B NR1D1 BOLA1 ROR1 LGALS1 CCDC159 STXBP2 PSG9 OR4D6 CLIP4 CST9 BDKRB1 USP43 CGAS THSD7A CCDC93 PWWP3B HSBP1L1
SLFN14 VAMP4 CAPZA1 FGF2 FAM110C XYLB BEND2 WASF1 LCE1D YBX2 KRTAP4-8 KEL SVEP1 CYP1B1 GIMAP2 SLC17A5 ABHD15 RBMS2 PPP6C SNX15 PER1 PRKCQ PPP1R1B CSRP3 SH3KBP1
KRT13 WNT9B RD3L DMRT2 HLA-DQA2 OR1E1 GP1BB CACNA1D GCAT OR52B6 PCDHB13 OR1C1 IZUMO3 OR1G1 PAH NABP2 CA12 KIAA1755 ATP23 LMO7 STAC RXFP2 CAMK2A INSL4 KRT18
ZNF157 ITGBL1 RDH11 TMEM37 PARP1 CLDN17 COMMD2 FSBP CDKN2C POLR3D TIPARP GGNBP2 SNAP47 KIR2DL4 H1-6 MICAL3 PLGRKT TSPAN7 KCNJ4 POTEM CORO7
